Organism: Homo sapiens
Source: Enrichr library GTEx Tissues V8 2023
Set type: genes expressed above or below average in a tissue or tissue sample
Resource: https://gtexportal.org/home/

Up-regulated or higher (100):
SIX3, GJB7, FOXI2, CDKN2A, CHST8, GCK, ZNF404, ARC, TAC4, CLDN9, SIX6, GNB3, PCDH15, SLITRK1, FAM86B1, MYO16, GAGE10, TBX19, CRHR1, COQ8B, PCSK1N, CGB5, FBXO16, KCNH6, PILRB,
PHF21B, RAB3B, ASIC4, POMC, C17orf107, NPTX2, ARFGAP1, PLD3, ZBTB49, C14orf39, ALX3, RAX, CPNE7, C21orf58, HFM1, NME3, EYA1, GPR50, RNF224, TMEM61, RPH3AL, RAX2, OTOG, FFAR4, COL2A1,
FOXO6, COL22A1, LHX3, RASD1, ASCL1, ASTN2, CHRNE, BAIAP3, ZFR2, GRM6, GDF5, CRABP1, ADGRD2, GRIK3, ZNF10, CDRT4, C2CD4A, HTN3, CFC1, AVPR1B, NEUROD4, CLDN25, EDN3, SAMD11, LMX1A,
OR10G3, TGFBR3L, LEPR, SLC13A4, RPEL1, LHB, INSM1, USP17L23, NNAT, CGA, VMO1, VWDE, CHLSN, NUDT14, NPW, PCDHB1, REC8, ZSCAN1, TMEM244, STK33, GAL, COL9A2, GNRHR, FSHB, CYP1B1

Set: Pituitary Female 70-79
